# LNCAP-CLONE-FGC (part 2 of 2)

Organism: Homo sapiens
Source: Harmonizome dataset COSMIC Cell Line Gene Mutation Profiles
Set type: cell line
Association: gene-cell line associations by mutation of gene in cell line
Measurement: gene mutation by data aggregation

disease: carcinoma (prostate primary) (Cell Line Ontology, CLO_0007366)

Genes, continued:
HEATR5A, SI, EIF2AK3, BSN, ITGA3, INTS1, NAIF1, SLCO1B1, MUC5B, PLEK, KCNB2, GSS, ELF4, PPFIA2, CMPK1, ACADVL, BAHCC1, NLRP5, MUC13, PRMT7, ZNF268, BEST3, PHETA1, NUP98, CLDN9,
SRPK1, FAM120A, CNTLN, LRRC45, TMX4, MPRIP, ZC3H8, MLH3, OR9Q1, ZNF586, EYS, KIF5A, NFIC, NDUFS3, RIOK1, KAT6A, DTL, LRRC14B, UNC5C, CADPS2, TCERG1L, PDXDC1, CYP2R1, ATP13A1, OR4A47,
KCMF1, CCDC15, GIN1, GIPC3, TPM3, FBXW8, CXCR6, GPR146, COL1A2, IRAG1, SLCO5A1, FLT3, TNNT2, ANK1, CCN1, AGBL2, CKAP5, PRKCH, EFHB, SLF1, SBNO2, PLCE1, APP, ZFP2, HOOK1,
TP73, GCC2, GPI, SFXN5, GALT, FANK1, SREBF1, ST8SIA6, TRAFD1, MYO16, DHX58, ADM2, SFTPD, SPTBN2, APH1B, SLC34A1, ATP6V1F, ANGPTL7, HMGCL, SLC2A4, IBTK, CDIPT, HCFC1, ABCA4, HMCN1,
COL18A1, HNF4G, CCT5, CPAMD8, FAM162A, HRC, SLC39A10, ABCC1, ARHGEF25, ARMCX2, IKBIP, TSNAXIP1, STAT4, PELP1, TAF1D, CACNA2D3, USP40, GNA15, SULT1B1, CEP290, PCDH20, EFCAB5, MED24, PSMD9, SLC25A36,
MYH7B, BCORL1, CFH, HORMAD1, ZDHHC23, ATAD2B, WDR7, ITGA4, AVEN, CCNB3, NR3C1, RAB43, ALKBH2, MACROD2, KRT12, PPP1R10, ARHGAP5, ATP5F1E, ATP2B1, RRAS, TWF2, DNAJA2, NF1, ZNF653, ABCC2,
MTOR, KDM3A, PRR9, AP2A1, CASKIN2, SIGLEC7, P2RY11, BRDT, FARP2, PTEN, MYO19, EDC4, PPFIBP1, GPR171, IRF7, DLX2, NFE2L1, NEK8, ZSWIM4, LRRC8D, CACNA1B, ELN, NUP153, ETNK2, PTPN21,
OR6P1, HERC4, EXT2, MBOAT7, SGIP1, RAD54B, FAP, INPP5B, RDM1, PALMD, ELMOD1, FOXN4, ANKRD30A, TBL2, GLO1, NR2F6, SPP2, BAZ1A, ZDHHC14, DRD1, KNL1, VWC2L, ADAMTS8, CRACD, UBR2,
OR10Z1, LMOD2, EXD2, PRPF39, SEMA3A, SPTBN5, ACCSL, PACC1, SLC67A1, PCDH15, IRS2, SYNE3, P3H3, PPP1R13L, SNX33, GPRIN3, PCDHGA7, DNAH14, SAT2, COA7, UBIAD1, TRDMT1, S100P, CCR7, MAML2,
OR2B11, GARIN4, FUBP3, NEDD1, GRIA4, PLAU, USP7, PAQR9, PKHD1, SLC24A2, SUSD1, PRODH2, POMGNT1, ASAP1, PRPF6, LETM2, RIPOR1, USP9X, COL7A1, PEX7, OTOF, PRB1, MED25, DHX9, CST8,
CSPP1, EPSTI1, PCDHGC4, ARAP1, SERPING1, SYNC, AP3B1, DAPK1, CRPPA, DNAJB13, KRTAP24-1, OR6C70, ATP1A2, SCN10A, ORC1, SARAF, DDIT4, PTBP3, NACA, ITGB3, ARHGAP40, COASY, EFHC1, ZNF273, ITPR3,
CRYBG2, SUSD2, OR2L3, EHHADH, NRCAM, SMARCC1, S100A7, CDO1, MEX3A, OR2L13, ZKSCAN5, SNX27, GOLM2, SOX15, SLC12A1, CCDC40, LDB3, CDK12, ZNF415, PHKB, ACLY, ATP6V0A1, MTHFD2L, MTUS2, TMEM44,
DOK3, CCAR1, MRPL4, FAM153A, PIGG, BRWD3, PLCL1, CYRIB, COQ4, PCDHB12, THRAP3, TJP1, TMEM106C, DZANK1, PPARGC1A, ARF3, PCDHB4, CDKN2B, TCERG1, PPP6R3, DENND2B, ZNF461, ARHGAP1, FMNL2, DECR2,
MLH1, VWA5B2, SMYD3, AP5Z1, LCP2, GABBR2, PTGER4, TERB1, MAF1, UBASH3A, MYOM3, TGFB2, MAPRE2, CLTC, PARD6B, ARMC3, CCKBR, ACBD5, MTTP, NELL2, P2RY13, ABCD2, HSD17B4, ARHGAP21, SIPA1L1,
MORF4L1, ACP4, MTMR12, XPO5, XIRP1, ARMCX1, SLC4A9, EXT1, ANKRD27, KRT10-AS1, CACNA1S, LINGO2, EPHB4, DARS2, UBXN6, ALKBH3, QSOX1, ADAM20, SH2D3C, CRMP1, PIWIL3, RSPO2, LRRN1, ZDHHC5, CD209,
ADRA1B, TIGD6, RAB1B, PHC1, PLEKHG1, PLD1, RHOA, BATF3, MOB3B, TMX3, KIF12, FAT4, IGLL5, MUC19, DUOXA1, APOC4, ZNF318, SNTG2, PCDHA4, PHB2, HPX, SNTB1, MYO5A, MPHOSPH9, ERBB3,
ZBTB24, RALGAPB, HGSNAT, SRBD1, ZFPM2, SFTPA2, GPATCH8, SPTA1, MUM1, CCDC88C, PRPF38A, AP1B1, C7, DISP1, CEP83, SERPINB5, OR14A2, OR13J1, SLC26A8, MELK, GCM1, SNPH, CRIPTO, SLC6A5, CCR5,
ACACB, HTR7, TLE4, TRPC6, ASB2, PTPRM, WDR93, HOXC9, AGGF1, EPHX3, ZNF197, SLC37A4, CALD1, F13B, TBK1, PPP1R3A, CCDC47, MUSK, QRICH2, EYA1, GYS2, MAP3K13, NTM, PPL, HOXC8,
RRN3, ESCO1, PTPDC1, LY6G5C, NSMAF, LPGAT1, SOX5, DNM1L, APBB1, VMA22, CCNDBP1, APAF1, GPR142, SLC22A3, PCDHB8, DPEP1, CAMSAP2, KLF3, PVRIG, MFSD2B, GMEB1, C1QTNF2, TSPAN17, PCNT, BRINP2,
MACF1, OCRL, AGFG1, ABCD4, NLRP10, TBX19, SYNCRIP, COL6A6, KIFC1, BCL7B, BAG6, FRY, CWC25, MATCAP1, TRIM47, FLT4, YTHDF3, ENO2, NOTCH3, GPD2, CPXM2, TAOK3, AMPD2, NFKB1, NR5A2,
CLMN, MOCS1, IGSF8, CHSY3, ITGB6, SPART, OR5AN1, FANCA, CYSLTR1, PTGR2, PLSCR5, SDC1, TMEM131, PALM2AKAP2, MIGA2, CLN3, H2AC20, WWC3, ADGRA3, ZNF608, CLEC7A, BCL9L, NPTXR, BRD8, SKIC2,
AGO3, STX16, MKNK2, TENT5A, ITFG2, CELSR2, SECISBP2L, DNHD1, GORASP1, SLC8A1, CLDN20, FASTKD4, MYO9A, H2BC14, TNR, AKAP13, MDGA2, OR5D3, TRIM56, USP6, IRF4, BRD1, GLB1L3, PPIP5K2, PTPRD,
RFX6, MLNR, TRMT61A, KIR2DL4, CEP104, TADA1, COBLL1, MIA3, ADGRL4, USP20, TPTE, MICU1, LSM2, LPL, RABGGTB, EXO1, WFDC8, POP1, SYNPR, SYCP2, WHRN, TTI1, SIGLEC14, UCP2, CD160,
MAMDC4, GFUS, PKHD1L1, CSNK1G3, SGPP1, CDH20, ABCA9, KRTAP1-4, S1PR5, IQSEC3, WDR25, ZNF407, CFAP144, HTR1A, BNIP2, DNAJC2, MFN1, KRT13, CMTR2, NOG, FCRLA, PPIL3, ALDH2, GPR50, CMIP,
ATP2A1, TPTE2, GUCY2D, INO80, TAP2, BAAT, SNX13, ZMYND12, DOP1B, PAPOLA, DOCK2, MAGEC1, ATP1B2, COL11A1, CCDC81, ORAI1, ZFHX4, FSTL5, TTF2, FITM1, EPRS1, SUPT7L, ZNF341, FSCB, DMBX1,
PRKCQ, WWC1, IMPG2, MGAT4A, PARP9, ZDHHC13, RNF213, LRRC69, OR5M3, OR6C4, POPDC3, MARK4, KCNJ9, ANKDD1A, PPCDC, EGF, CILP, HCN4, NCKAP1, SMC4, ZFYVE19, ACAD10, COL5A3, NSFL1C, RBAK,
COG3, ANKRD34A, NACC1, GREB1L, PYROXD1, SSBP2, NEDD4, WRN, PTK2B, CARMIL2, ST14, KCNJ4, DKK4, MBIP, GIT1, MGA, CCNY, SKIC8, RIMBP3, PEX12, RIT1, SEMA3G, ARID5B, SLC25A2, PLOD3,
TBX5, RELT, SOX17, MYO15A, COL5A2, MCM3AP, CDR2, FXYD4, ITCH, SIX6, CDKAL1, CYP4A11, EHD1, RAB8B, AR, KIAA0825, R3HDM1, ZC3H12A, RNF180, MAGEF1, SAE1, CC2D1A, NEU1, KCTD2, CPA6,
SPATA18, GCLC, SLC26A11, MYH2, PRDM15, PARP10, ART5, ADAMTS9, ERCC8, ERCC6L2, LILRB5, LEKR1, GPRC5D, AURKAIP1, TECPR1, LTK, TRMT1, FAH, ADAMTS4, ASTN2, RFNG, ZFTRAF1, RYR3, SYT16, CCDC73,
CYP19A1, ROR2, SETX, CELSR3, TRIM24, GDNF, TMPRSS12, ZNF474, TAPT1, CDYL, OR51M1, PITRM1, SYNPO2L, KRTAP3-2, ANKRD36, GPS1, TTC27, UBA7, REC8, SHC2, CEP162, MYH14, CNTNAP1, GJA8, NBPF10,
GARRE1, SORBS2, ADGRF3, BTBD9, PITPNM3, SATB2, PHC3, TTN, MEOX1, KIR3DL3, ZNF384, PBRM1, HOXD11, LEFTY1, SFSWAP, PFKP, TENM4, KRTCAP2, OR2J1, OR4C13, ABCE1, CD320, ZNF519, STX11, IRF2BP2,
RAB11FIP3, RASAL1, LRIG1, ADAMTS7, CYFIP2, ADAM32, STAG2, FLNB, PACS1, CSGALNACT2, FCER1G, RLN2, VAT1L, NDFIP1, DPYSL5, EPHA4, AOAH, UBP1, ADAM2, LAMB4, GTF2H3, LDHAL6A, ATIC, FPGT, GARIN6,
KIF13A, FAM47E, CYLC1, CRYGS, FASN, OPCML, MKI67, MRPL10, ADAMTS6, TLR9, AFF2, IGSF1, MMP15, TGFBR2, TP53BP1, TBC1D8, CRISP3, CSRNP1, OR5P2, EXOC7, PLPPR1, RPL37, BTNL9, KIF21B, STRN,
IDI2, CCDC110, MED23, FLNC, PGPEP1L, SLC66A2, ZBTB38, RYK, B4GALT4, TSR1, MOV10, SMNDC1, ATXN2L, RGS22, OR2D2, SCIN, OR7A10, NBEA, CNTROB, KRTAP10-12, SLC39A6, H2BC12, ZNF658, CDC42SE2, DLG1,
GRSF1, ABCA1, GTF2B, UBA6, HOXD3, OC90, DNAH8, SNRPD3, BAIAP2L2, MRPL19, VWDE, NUP205, SYTL5, SCN3A, LILRB2, THAP4, LZTS1, OR5W2, KLHL18, USP14, PCK1, JARID2, WDR6, TCP10L3, DUT,
RNF19A, PCDHGB3, MTMR3, SULF2, HOMEZ, EGR2, MMEL1, MSLNL, SLC39A4, CERCAM, PMEL, GRM1, ADCY10, ARMC2, DTNA, ERN1, F2R, NPFFR1, DNAJA3, FAM91A1, TAF3, SERGEF, BCKDK, PALLD, ROCK1,
SPATA6L, ATP2B4, TENM2, CHSY1, DPY19L1, CWC22, IFT80, SOAT2, PLEKHG4B, DLG4, NKX3-2, ZNF512, PLAGL2, DNPEP, B3GALNT1, MIPEP, SLC30A10, ANKRD18A, ACTR3, CLK2, PABPC3, PGC, PRLR, CTR9, SRPRA,
CSRNP2, FANCM, ADAMTS18, CERKL, NUP42, DNAI1, ZNF800, CPSF6, OR2F1, IGSF3, GOLGA2P5, AP2A2, GARNL3, ICE1, THSD7A, APLF, SSUH2, ITPR2, RAD51B, CX3CL1, CES2, OR51T1, GALC, TUBE1, ACKR1,
PLCB4, FARS2, SNRNP40, DNAJC3, INSRR, CNGA1, SRPK3, PHF10, BCAN, FCGR2A, LRIG2, RPL17P39, RGS14, RTP2, FZD10, EPC1, SFMBT2, ASXL3, UBR4, ILF2, NCOA3, GOLGA7, KRTAP10-2, ARHGAP29, ABL1,
EMILIN3, TAF1, NOMO2, NDRG2, WDTC1, RNF130, SRPK2, TIMM17A, EN2, CARD11, LPA, PIK3R4, PRAG1, PLPP6, SESN2, TMEM25, TM9SF2, RIF1, SMCHD1, AKR1E2, KRT26, RAPGEF6, CWC27, PLXNC1, ASH1L,
ANKRD34B, MMS22L, IVD, ACE, CRB1, ARRB2, CDCA2, ACSM4, USP18, HNRNPU, CLCA4, USP38, SPAG5, SIM1, THYN1, ZDHHC1, TRIM59, CRTC3, CEP152, LRRC43, DNTT, DCAF13, CHD1L, OR6K6, PDE6C,
TRIM67, NUFIP1, STK32A, ZNF692, DOCK4, VPS18, ZNF583, EHD4, DENND10, SLCO2B1, TMEM132B, EFCAB10, BICC1, TLE2, KBTBD3, SLC22A15, PKP3, HIVEP2, DDX24, IPO8, GLIPR1L2, RYR1, STK38, SGCZ, DEF6,
SPOCK3, KNTC1, QRICH1, PLEKHG2, MACC1, CD74, LRRC32, CHEK2, PDLIM7, ZNF333, SZT2, SEMA3C, CDK18, ZNF540, CCDC88A, CENPU, EDEM3, PDE1C, SPATA31D4, PIGO, GET3, GNE, MIB1, DESI1, TRIM37,
SLC33A1, FCHO2, PHACTR4, GEMIN5, GCAT, PEX1, UGT1A5, MROH1, CPVL, IGFBP4, HIP1, HEATR3, OR5D13, ZNF420, MAST4, LDLRAD3, ZNF786, CHD2, KIF5B, DKK2, LENG8, ENTHD1, RTF2, SLC36A1, XPNPEP1,
COPB2, NCKAP1L, MAGEB2, EXOC3L1, NCOA7, SMOX, MIS18BP1, NCF1, CXXC5, NOL4, MRM1, GPR179, ZDHHC7, CREB3L3, CLCN4, ZFYVE27, GZMA, CERS2, ANGPT1, LMBR1, MESD, PCDH17, ATRNL1, RPS6KA1, SEC16A,
ZNF254, CNTRL, ZNF551, C1RL, TEX10, INTS2, IPO9, RNF214, RBM44, MTRR, PTPRB, DAB2, KRTAP10-7, DACH2, SMTNL2, ATP6V0D2, ISM1, PLA2G3, FFAR4, WDR82, AEBP1, SRCAP, SNTA1, PMPCB, GBA2,
ZNF529, DNTTIP2, HLA-B, TAF5L, LAMB2, RXFP1, DCTN1, ARNT2, FAT1, ABHD8, KLHDC8B, TMEM14B, TRIM46, ZFP28, TBC1D29P, ACRBP, SOCS3, SGSM1, HYDIN, PCNX3, LOXL2, CHAC1, DLGAP3, DRGX, SPEG,
HSPA9, PLEKHM3, SMARCA5, ZFYVE9, TNFSF13, ASTL, CD5, CA14, LRRC10B, ASIC1, TGDS, CCDC180, CTCFL, BCS1L, TNRC6A, KCNJ1, ZAP70, HORMAD2, FCSK, SMC5, ITGAE, INTS4, DUOX1, CDK10, DOCK7,
GZF1, ZNF337, TXLNA, RHBDF1, PDLIM3, OR4A16, RCBTB1, NUP188, UGT2B11, PRTFDC1, VSTM2A, CEL, UNC13A, OR5B21, SMAD2, MYO10, HNRNPL, VSTM4, DCST2, ST3GAL4, ADGRG6, PPP3CA, ATF4, CPT1C, CFI,
APC, PCSK2, PCDHB6, NEFH, GSTA2, KCNH5, FAM135B, TEX261, ZNF609, RASGRP1, FSD1, ZNF804A, AMPH, CRTAC1, CD1A, THAP9, CCDC93, RNH1, POPDC1, JADE1, PZP, TMEM130, GALNT12, NOS1, AKAP9,
DAXX, DCAF8L1, ZNF430, MCMDC2, SLC35A3, EPG5, NFATC1, GTF2H4, TREX2, TAAR6, CYB561, H3C10, DENND5B, KLHL15, TNFRSF21, CHRM4, NAGS, CAPZA1, HDLBP, VARS1, N4BP2, PTPN7, NDUFA10, SLC35E1, MRPS15,
ULK1, TREH, TENT4A, SLC4A8, H1-1, GRK5, NARS1, HJV, RSAD2, ITGB4, KRTAP5-2, FLYWCH1, FOXA1, AAK1, CERT1, BFSP1, CNGB1, ARAP2, SPECC1, IPO5, EIF2AK2, PTPN22, ARHGAP8, GBP4, CHD4,
MGAT5, WBP1, EP300, ELAC2, KIF5C, LRRC8A, CEP350, SRRM2, TTC17, OR2T1, MED16, SLC6A13, TBC1D31, ZNF567, FRMPD1, PNISR, EXTL3, SCARA5, RGS3, H2BC7, TBX10, PRRT3, HGF, EPS8L2, TOP2B,
NME2, RAD21L1, SPTAN1, IL31RA, ABCA12, ARHGAP19, PRDX5, EFNB2, RABEP2, MITF, SYT13, SKIC3, SEMA5A, KIF1B, CAPG, ADGRF1, CALHM5, IPO4, DCPS, SEC63, FRMD4B, PPP1R1A, CCNI, PPP1R8, STXBP3,
POU6F2, COL11A2, CTC1, FASTKD1, RB1CC1, SYCP1, TCP11L1, PIK3C2A, KIAA1217, REEP3, TMEM165, RSPH4A, REG4, ZNF16, WTAP, CARMIL3, USP44, ZNF613, LHX9, IFNAR2, SELPLG, MEPCE, MCTS1, APPL1, RGS12,
TOX3, F2, SLTM, MPI, CSF1, TNFRSF10D, ZCWPW2, PPP1R16B, EGR1, WDR64, SLC1A7, GPALPP1, TNFSF12-TNFSF13, LRGUK, CEP72, STXBP5L, DCLK3, ASXL2, HTR6, ICA1, PRTG, CAND2, NOL10, TALDO1, NGEF,
TMEM63A, BLTP2, COL3A1, XRN2, DPP8, KIF24, KLF2, PAPSS2, HMGXB3, WHAMM, TRMT6, SLCO4A1, KDM5B, IQCJ-SCHIP1, PTCD1, DRC7, MLXIPL, KRTAP10-9, MYBPC2, ZRANB2, COG6, COPS2, CD38, LCTL, SALL1,
PLB1, DEPDC1B, PPP1R9A, FREM2, FETUB, ABI3BP, CEP128, UBA1, SMC3, HAS2, UAP1, TNRC18, KIF20A, IGSF5, DIP2C, CUL5, POTEC, OR4K5, TMEM98, AKNA, ADGRL3, COL8A1, RSU1, FRRS1, FDXR,
IL17RE, ULK2, AHNAK2, HNRNPH3, TMF1, RNPC3, PPIE, LARP6, DMXL1, MUC5AC, RABGAP1L, SLC14A2, THRA, SLC4A3, DENND2A, NCAM2, CLIC6, SPNS1, OR52K1, EHF, SLC29A4, CRBN, SLC13A2, LONP1, MX2,
VAMP5, EGFL8, UBQLN3, ZNF217, SETD2, CSMD2, ANKRD11, EIF2AK1, SH3RF2, CLGN, CDH18, NUBPL, FAM111A, MICAL2, PLCG2, GDF10, KIAA1549, KLC4, ZNF845, PPT1, DOCK6, ZNF518A, RUBCN, KLHDC1, RIPOR3,
POM121, ZC3H4, CPPED1, ADAMTS17, SCAI, ATG5, SLC26A2, KRABD1, GSDMD, AK8, PDCD1, OR10K2, MAN2A1, PAPPA, FRAS1, BRWD1, ANKRD13B, KNG1, POLG, WDFY3, PDE6G, PRR14L, ANLN, LAMC1, NOP58,
ILF3, MARK2, SIX1, ZFR, TLN1, ZNF76, SLC6A1, DEPDC5, PPFIA4, ZBTB21, CHST15, C2CD3, TUBB1, CLPTM1, NDRG3, LOC342541, OR10X1, FAM47A, NSUN2, PSMC1, TMEM87A, ABCC9, GALNT1, NSMCE2, SCN4A,
SLC52A2, COL16A1, TTC14, TSHZ1, FAM227A, GPR156, RAPGEF5, LAT, TKT, DLEC1, PSD3, ARID1B, GGTLC1, PIK3CG, EMC3, ZNF649, PCSK4, CABIN1, SGSM2, ZNF565, FSTL4, GOLM1, GALNT2, DYNC1H1, ZPR1,
FTH1, LIPE, STK17B, ATG9A, VWF, LRRFIP1, ABCA5, HIPK1, DUSP7, ELAVL3, PDHB, BAZ1B, USP47, RCC1, ANK3, UGT2B28, GPR82, KCNJ15, RRP1, SLITRK5, CDH23, USP32, CCDC159, OTOG, OTOA,
ZNF671, DVL3, ZNF66, HDAC7, LRRC8C, SIDT1, PPFIA1, DYRK1B, MYO1A, CDK11A, CASP12, FBN1, ZNF221, QRFPR, ENAH, CTSV, OR10J1, SLC13A3, PIAS1, ANXA7, KCNS2, KIAA0586, ITSN2, SLC5A6, AMER3,
MGAT3, MOGS, FBXO21, GOPC, RGL1, DERA, DSTYK, PNPLA7, EHBP1, HACL2, STON2, GRAMD2B, EBNA1BP2, PLA2G2D, LAIR2, MTARC2, CACNA1G, ATXN2, GAD1, PLEC, FAM13A, NUDT7, ACTG1, NR4A3, KIR2DL3,
DAGLA, ALG8, CCIN, PCNX2, TRIM54, LAMA2, COL28A1, TJP2, KCNK7, AGAP3, SORCS1, IL17RB, LPO, MYBPC3, HAPLN4, CILP2, SCAMP4, FOXK1, MEN1, PPP1R15A, ATP1A3, KCTD8, WNT11, NAV2, ZSCAN30,
PIGS, SFXN2, GNA11, LCNL1, FAM221B, PCDHA1, ZCWPW1, IFT70B, ACY1, HECTD2, GOLGA3, DET1, DCHS1, ESCO2, MAPK8IP2, KIF9, H2BC8, TAOK1, RP1, TRAPPC13, CDK14, MRPS31, HEXB, METTL4, TIGD2,
ADAMTSL2, SLC27A5, USH2A, SLC25A24, SNAP23, ALDH1B1, CHM, TPI1, KDM4D, LRRD1, TNRC6C, TMEM65, NINJ2, HSPB9, PAIP1, P4HTM, CDKL3, KLHDC7A, ABTB1, RO60, CYP4F2, PKLR, CBLL1, GRIN1, BPTF,
RAD23B, GPR149, A2M, CD1B, ZNF473, PREX1, ADORA3, CNGB3, KIF18B, BCAT1, TDRD12, DCHS2, S100A9, JAKMIP2, NCKAP5, ZNF274, DNAH5, SPECC1L, ATP2C1, SNUPN, COL4A4, EDC3, QTRT2, CUL7, SLC44A3,
CA12, LPIN3, UEVLD, COG1, POGLUT2, RING1, ADAR, UFC1, RASEF, MDP1, ETV5, CNTN1, BLTP3B, CACNA1H, GYPB, MLLT1, TRANK1, MADD, GPA33, MAP3K10, SLC9A9, DGCR8, POLE2, POLD1, LTBP1,
AGAP6, C1QTNF4, USP53, NUAK1, GLUL, SNRPEP2, TRAM2, NTRK3, NUDT13, UTP11, ZNF43, PRKDC, HPSE2, MUC15, FCN1, LRIF1, DHX32, PHF3, THOC6, MAP1A, GRK1, DUOX2, OR4C3, GRB2, PRR18,
WNT8A, SEL1L2, FABP2, UBA3, SLC18A2, NDST1, PAPLN, RASIP1, ALB, MUC17, UMPS, SLAMF6, CYP2C9, S1PR1, DNAH3, TNS1, EEA1, FNTA, IL6ST, TACC1, ATP6V1B1, HS6ST1, GLG1, NRIP1, HEATR4,
L2HGDH, PPAN-P2RY11, CENPT, MUC12, CGNL1, CLN6, FEZ1, INSIG1, CACNA2D4, PRKAB1, SND1, PLEKHH3, CASP8AP2, PCDHB18P, CHAD, NOSIP, MRGPRX3, NVL, BIRC3, CASP2, COPG1, ADGRD1, DHX33, SLC12A7, TGOLN2,
FMO6P, NQO1, PCDHB2, PRAMEF17, NRXN1, GNB3, HIRIP3, TEKT3, UTP20, AGPAT3, ZNF276, DMXL2, ARSJ, CDHR3, MROH2B, IQGAP1, SELP, PNMA8A, LCE2C, TM6SF2, FHL1, LHFPL7, PIK3R1, AP4E1, TRPM4,
CLCN5, DENND11, PGAM2, PHKA1, CLDN24, CBX4, ESPL1, ASPN, CREBZF, DRAM1, NBAS, GRAMD1B, NFYA, ADAMTS3, MAGEA1, RASA4, ACSS3, ARHGEF11, DNAI4, CSMD1, PRKG2, HMMR, WDR74, MCOLN3, TMEM169,
EPPK1, CCNF, WDR62, CDH17, FXR1, CEACAM1, SLC3A2, BRAT1, WSCD1, SH2B1, SACS, REP15, SORCS3, ZNF552, CDK20, MAP3K9, CHD3, FLG, CALN1, STEAP1, HCN2, WDR24, FHIP2A, IFT172, SLC12A8,
ZSCAN2, TPST1, RNASEL, SLAMF1, CCDC138, MAPT, CATSPERT, SLC6A11, PSMD3, ZNF546, PGAP1, E2F3, GCC1, MBTPS2, RECQL4, GTF2F2, UTRN, TTLL13, SYNE1, CES4A, ZNF439, ENTPD8, EXPH5, BCL9, PKM,
BRAP, CCNT2, ZNF572, AXL, ANK2, DIDO1, LYSMD4, ZSCAN29, KCNMB1, CYBRD1, ABI2, VPS13D, DZIP1, HOXC4, UHMK1, OR56A3, DSC1, SLC5A1, HERC5, ZNF212, SLC60A2, SLC1A1, IGSF11, LAPTM4B, KLB,
UBQLNL, ARHGEF17, OVGP1, ZNF667, MYOM2, CDH24, IFIT1B, ZNF808, L3MBTL2, PEX11A, ALPK2, FZD8, RYR2, NXT1, CACUL1, ABCC10, DIAPH3, TMEM132E, TCF20, RXFP2, SON, MARVELD2, HIPK4, BTK, SKIL,
FAM124A, SMARCD3, PKP2, CAMKK1, PGBD2, NRBF2, SHCBP1L, PRR5-ARHGAP8, OR5H14, PHF14, PIEZO2, DCAF1, INPP4B, ANKRD26, SLC5A11, KDM4B, GTF2IRD1, CCR8, GSPT2, MAP3K12, HECTD3, FAT3, SEMG2, KLHL35, DOCK8,
RUNDC3B, DPP4, PRPF19, WIPF3, NLRP13, LOXHD1, RBM27, AKAP11, CD5L, ZKSCAN2, DDX17, SARS1, ICA1L, EIF6, SCN7A, SLC22A5, PLS3, VEPH1, TAS2R31, TTPA, TIAM1, D2HGDH, HEMGN, DOCK11, MAFF,
DNASE2, TTLL6, SPRR2G, FBXO47, ZNF532, ADCY3, PRRC2A, AMER1, KLHL42, CCDC62, HCRTR2, OPLAH, CUZD1, HP1BP3, PDC, ABCC3, ECEL1, HTATIP2, PPP1R12A, MYH8, ARHGAP17, SLC33A2, ELOVL1, KHK, ENPP1,
MAP4K4, PCDHAC2, DCAF12, DGKA, TECTA, MAGI1, MAP2K1, FAM81B, TMOD4, ALPP, ZNF236, HPD, NOBOX, FAM131A, HERC2, VGLL3, CHRNA9, ASPA, LGR5, SATB1, ATP8A2, SGCD, KIF6, CRAT, SALL4,
TRPV4, TBC1D9B, CIITA, PIH1D2, EVPL, S1PR3, RND2, INTS9, DRC4, FRMD1, NCOA6, CCDC13, OR5B12, GRM8, UBE2SP2, LMAN1L, ANKFY1, OR6C68, SP1, ATR, GAB1, OR5M8, LRRTM2, INSIG2, ARHGEF1,
CHRDL2, NBEAL2, XIRP2, NISCH, MMRN1, SS18, FARP1, MOB3A, SPICE1, LMTK1, TMEM187, MYO5C, IGHMBP2, GDF9, CFHR5, GPR39, FANCC, FAF1, ZNF695, ZNF568, MYBPC1, HEMK2, RIPK2, SPATA2L, MMUT,
SCN5A, TRIM32, CDH22, GRB14, ACBD6, OR1S1, MVD, ZNFX1, FHIP1A, CASK, DCAF5, NUTM2F, PLCD3, CCDC57, SERPINI2, BANK1, CSTF3, EIF2AK4, AHRR, ATXN10, ZNF765, PAQR8, POLR3A, MXRA5, NUP133,
DCP1B, KIN, TLN2, FABP7, SDCCAG8, PXDNL, AHCYL2, CTNNB1, KBTBD6, CYP24A1, P2RX2, PARD3, TRIM17, PIK3IP1, DUSP16, CHST8, LRRIQ3, MYO3A, FHOD3, CES3, ACVR2A, KCNV2, DEF8, ZC3H7B, NPBWR1,
DDB1, ZNF665, SERPINA3, PLXNA4, HAO1, CACNA1I, NDUFB5, CLCNKA, GGH, ACAD11, ENTPD3, PGLYRP2, DIP2A, MYL5, SOCS7, ANKRD36C, SCUBE1, PIK3C2G, PLCZ1, CD302, CEP126, SIGMAR1, RIMS2, MAP2K6, MOV10L1,
BRCA1, PTH2, SSC5D, VCAN, ZNF257
